PMC5986551 F2
Homo sapiens, Enrichr library PFOCR Pathways 2023

Study: PMC5986551
Set type: genes read from a pathway figure of a published paper
Resource: https://pfocr.wikipathways.org/

Genes (69):
AARS1, ACTB, AIMP1, BMPER, CCAR2, COPB2, COPE, COPS4, DPYSL2, EIF3B, EIF3K, EIF3L, EN1, EPRS1, FASN, FBN1, FKBP4, GAPDH, GAPDH-PS15, GLUL, GRN, GSN, HDAC2, HEXB, HGS,
HNRNPA1, HNRNPA2B1, HNRNPAB, HNRNPK, HNRNPU, HSPA4, IGFBP3, LAMB2, LDHA, LGALS3, LMNA, LOX, LOXL2, MMP3, MVP, NAMPT, NFKB2, NPM1, PDXK, PML, PPM1G, PRDX4, PRKCSH, PRPF8, PSMC3,
PSMD2, ROCK2, RPL19, RPL23A, RPS14, RPS27L, RPS3, RPS3A, RPS4X, RPS6, RPS9, RRBP1, SCAMP3, SERPINE2, SF3A2, THBS1, TPR, VIM, YARS1
